GO term: D-lactate dehydrogenase activity
Species: Aspergillus nidulans FGSC A4
Database: Gene Ontology annotations
Description: Catalysis of the reaction: (R)-lactate + A = AH(2) + pyruvate.
Identifier: GO:0047809
Synonyms: (R)-lactate dehydrogenase activity
Parent terms: is a lactate dehydrogenase activity; is a (2R)-oxo-acid reductase activity
Child terms with annotated genes: D-lactate dehydrogenase (cytochrome) activity (5); D-lactate dehydrogenase (NAD+) activity (6)
Aspect: molecular function
Evidence codes: IEA electronic annotation

Genes annotated directly (2):
- ANIA_04792 (uncharacterized protein): enables, IEA
- ANIA_09066 (FAD-binding oxidoreductase): enables, IEA

Further genes annotated to more specific terms (4):
ANIA_00628, ANIA_01642, ANIA_07068, ANIA_08317
